Organism: Rattus norvegicus
Source: Alliance of Genome Resources disease annotations
Evidence codes: IEA electronic annotation

Associated genes (1):
- Cdk13 (cyclin-dependent kinase 13): implicated via orthology, IEA based on CDK13 (Hsa), Cdk13 (Mmu)

Disease: congenital heart defects, dysmorphic facial features, and intellectual developmental disorder
A syndrome characterized by congenital heart defects, dysmorphic facial features, and impaired intellectual developmental that has material basis in heterozygous mutation in the CDK13 gene on chromosome 7p14.1.
Identifier: DOID:0112247
Synonyms: CDK13-Related CHDFIDD; CDK13-RELATED CONDITION; CDK13-Related Disorder; CHDFIDD
Parent terms: is a autosomal dominant disease; is a intellectual disability; is a congenital heart disease; is a syndrome; is a Facies; is a Developmental Disabilities; is a Craniofacial Abnormalities
